Gene list: NFATC2 human tf ARCHS4 coexpression
Species: Homo sapiens
Database: Enrichr library ARCHS4 TFs Coexp
Set type: genes whose expression correlates most with the named gene across public RNA-seq samples
Resource: http://amp.pharm.mssm.edu/archs4

Genes (299):
AC008694.2, AC013264.1, AC068533.7, ACAP1, ADCY7, ADGRE5, AKAP13, AKNA, ANKMY1, ANKRD44, AOAH, APBB1IP, ARAP2, ARHGAP25, ARHGAP30, ARHGAP4, ARHGAP45, ARHGAP9, ARHGDIB, ARHGEF1, ARHGEF3, ARHGEF6, ATM, ATP2A3, ATXN7,
BEND3P1, BTLA, BTN3A1, BTN3A3, C11orf21, CARD11, CARD8, CARMIL2, CASP8, CAVIN2, CCDC69, CCDC88B, CCDC88C, CCND3, CD244, CD247, CD28, CD37, CD3E, CD48, CD5, CD53, CD6, CD7, CDC42SE1,
CENPVL1, CERKL, CLEC2D, CORO1A, CSK, CTB-133G6.1, CTD-2021A8.2, CTD-2200P10.1, CTD-2207O23.3, CX3CR1, CXCR5, CYLD, CYTH1, CYTIP, DEF6, DENND1C, DENND2D, DHX8, DNAH1, DOCK10, DOCK11, DOCK2, DOCK8, E2F3P1, ELOA3BP,
EMB, EML3, ERN1, ETS1, EVI2B, EVL, FAM107B, FAM201B, FAM53B, FAM78A, FAM8A1, FBXL14, FCMR, FGD3, FLI1, FMNL1, FNBP1, FYB1, FYN, GBP2, GHDC, GIMAP1, GIMAP1-GIMAP5, GIMAP2, GIMAP4,
GIMAP5, GIMAP8, GMIP, GPR174, GPRIN3, GPSM3, GRK2, GRK6, GVINP1, HARS2, HCLS1, HIVEP2, HLA-A, HLA-B, HLA-E, IFI16, IGLV3-12, IKZF1, IKZF3, IL10RA, IL16, IL2RB, IL7R, INPP5D, IRF2,
ITGA4, ITGAL, ITK, ITPKB, ITSN2, JADE2, JAK1, JAK3, JUNB, JUND, KCNA3, KDM2A, KLF13, KLF2, KMT2D, KRT73, KRT9, LAPTM5, LAT, LCP1, LCP2, LENG8, LGALS8, LIMD2, LNPEP,
LRCH4, LSP1, MAP4K1, MARF1, MBNL1, MCOLN2, MLLT6, MOB3A, MSN, MTND3P22, MYO1G, MYO9B, NBEAL2, NCKAP1L, NFATC1, NFATC3, NFYA, NLRC3, NLRC5, NLRP1, NPM1P45, NUFIP1, NUP210, OGT, P2RY10,
P2RY8, PACS1, PARP8, PARVG, PBXIP1, PDCD1, PGGHG, PIGA, PIGW, PIK3CD, PLCB2, PLEKHA2, PLEKHA3P1, PPM1M, PREX1, PRF1, PRKCH, PRKD2, PSD4, PSTPIP1, PTK2B, PTPN18, PTPN22, PTPRC, PTPRCAP,
PTPRJ, RAC2, RAD51B, RAP1A, RASA3, RASAL3, RASGRP1, RASGRP2, RASSF3, RASSF5, RBL2, RCSD1, RIPOR2, RNF166, RNF213, RNF44, RNPEPL1, RP11-1094M14.8, RP11-1166P10.6, RP11-141O19.1, RP11-19N8.2, RP11-236F9.2, RP11-381E24.4, RP11-454P7.3, RP11-564A8.8,
RP11-586K12.13, RP11-686D22.10, RP11-778J16.2, RP4-800M22.1, RPGR, RPL12P32, RUNX3, SAMHD1, SASH3, SEMA4D, SEPTIN1, SEPTIN6, SEPTIN9, SF1, SH2D2A, SH3BP1, SH3KBP1, SIDT1, SIPA1, SLC7A6, SLFN12L, SLFN5, SNAPC2, SP100, SPG11,
SPOCK2, SRRM2, SRSF9P1, SSH2, STAT5B, STAT6, STK10, STK17B, STK4, SUN2, SYNE3, SYNRG, TAGAP, TAP1, TAP2, TBC1D10C, TCF7, TDGP1, TEP1, TGFB1, TIGIT, TKFC, TMC6, TMC8, TMEM63A,
TNFAIP3, TNFRSF14, TNFSF12-TNFSF13, TPT1, TRAF3IP3, TRANK1, TRAPPC10, TRAV23DV6, TRAV26-1, TRBC2, TRBV28, TRIM38, TSC22D3, TXNIP, TYK2, UBA7, WAS, WIPF1, YBX1P4, ZAP70, ZKSCAN7, ZNF276, ZNF831, ZZEF1
